Phenotype: ventral hypothalamic zone
Species: Danio rerio
Database: ZFIN single-gene phenotypes, by affected structure or process
Description: Multi-tissue structure which is the ventral region of the median tuberal portion of the hypothalamus and is the most rostral region of the hypothalamus. From Neuroanatomy of the Zebrafish Brain.
Identifier: ZFA:0000707
Parent terms: is a anatomical entity; is a multi-tissue structure; part of median tuberal portion
Child terms with annotated genes: lateral hypothalamic nucleus (1); periventricular nucleus (1)
Aspect: zebrafish anatomy

Genes whose perturbation gives this phenotype (3):
- kiss2 (kisspeptin 2): (mislocalised) kiss2<tlv10/tlv10> ZDB-PUB-200530-14
- dyrk1aa (dual-specificity tyrosine-(Y)-phosphorylation regulated kinase 1A, a): (decreased amount) dyrk1aa<krb1/krb1> ZDB-PUB-171013-11
- med12 (mediator complex subunit 12): (absent) med12<y82/y82> ZDB-PUB-180314-2

Further genes annotated to more specific terms (2):
- bsx (brain specific homeobox)
- tesmin (testis expressed metallothionein like protein)
